Organism: Danio rerio
Source: Gene Ontology annotations
Aspect: cellular component
Evidence codes: IBA biological aspect of ancestor; IDA direct assay; IEA electronic annotation

Genes annotated directly (2):
- gatad1 (GATA zinc finger domain containing 1): located in, IDA PMID:28955713
- polr2m (RNA polymerase II subunit M): is active in, IBA

Genes annotated directly: located in, IEA (4):
- fermt2 (FERM domain containing kindlin 2)
- klhl40a (kelch like family member 40a)
- klhl40b (kelch like family member 40b)
- myot (myotilin)

Further genes annotated to more specific terms (37):
bag3, casq1a, casq1b, cbfb, desma, dst, fhl1a, kbtbd13a, kcnn1a, kcnn1b, kcnn2, kcnn3, ldb3a, ldb3b, lims1, myoz1b, myoz2b, myoz3a, neb, nexn, nrap, obscna, palld, pdlim2, pdlim3b,
pdlim7, ppp1r12a, ryr1b, smn1, spega, synpo2a, synpo2b, synpo2lb, tcap, ttn.1, unc45b, wu:fc13h05

GO term: I band
A region of a sarcomere that appears as a light band on each side of the Z disc, comprising a region of the sarcomere where thin (actin) filaments are not overlapped by thick (myosin) filaments; contains actin, troponin, and tropomyosin; each sarcomere includes half of an I band at each end.
Identifier: GO:0031674
Synonyms: I disc; isotropic disc; J disc
Parent terms: is a cellular anatomical structure; part of sarcomere
Child terms with annotated genes: Z disc (38)
